Gene set: PMC8668339-Data Sheet 1.xlsx-ROS-Symbol ROS1
Species: Homo sapiens
Database: Enrichr library Rummagene kinases
Study: PMC8668339
Set type: gene sets mined from supplementary tables of open-access papers
Resource: https://rummagene.com/

Genes (162):
BST1, EGFR, PREX1, PRDX2, TP53, TLR2, EIF6, SIRT3, RIPK3, GSTP1, FOXO1, CYBB, BCO2, SESN1, NOXA1, NOX4, ALOX12, NOS3, SOD3, PID1, RFK, ATP7A, PRKN, GNAI3, ZC3H12A,
NCF1, DHFR, PARL, RAC1, NOXO1, NDUFA13, ARF4, BCL2, ITGAM, PDGFRB, NQO1, CRYAB, PRKCD, AKR1C3, NDUFS3, NCF1C, FOXM1, EDN1, CRP, AKR1C1, AGTR1, CDKN1A, TIGAR, PRDX1, TFAP2A,
HK2, NFE2L2, MMP3, BECN1, MAPT, ROMO1, ITGB2, PDK4, BRCA1, CCS, RNF41, ATG5, PINK1, TNF, IMMP2L, F2, DUOXA2, RGN, DUOX1, SH3PXD2B, PMAIP1, ACE2, PON3, CPS1, THBS1,
DHFR2, NNT, AKR1C2, NDUFS4, FANCC, CYP1B1, SESN2, SOD2, IL19, BCR, DDIT4, FBLN5, VDAC1, TUSC2, CD177, RAC2, XDH, MT3, BNIP3, PDGFB, PLIN5, MPV17, BMP7, NOS2, VAV1,
NDUFS1, ATP5IF1, NDUFAF2, TGFBR2, DUOXA1, GADD45A, P2RX7, G6PD, PRG3, SFTPD, GNAI2, F2RL1, HIF1A, GLS2, RIPK1, PLA2R1, SH3PXD2A, AKR1C4, MAPK14, NQO2, CCN1, GCH1, APOA4, NCF1B, CYB5R4,
HDAC6, SIRT2, PARK7, SIRT5, AATF, MPO, PAX2, CYBA, NCF2, SYK, NOX3, EPHX2, CCN2, SZT2, PDK3, PRCP, ACOD1, NCF4, DRD5, TLR6, TYROBP, ACP5, SOD1, SELENOS, CD36,
NRROS, MT-ND2, AGT, TGFB1, COQ7, GRB2, TSPO, LRRK2, LEP, NOX1, BIRC2, DUOX2
